# cell surface receptor signaling pathway involved in cell-cell signaling (GO:1905114)

Organism: Mus musculus
Source: miEAA, GO Annotations indirect mature

microRNAs (5):
- mmu-miR-207
- mmu-miR-342-3p
- mmu-miR-343
- mmu-miR-3473c
- mmu-miR-377-3p
